GO term: metal ion transmembrane transporter activity
Species: Candida parapsilosis CDC317
Database: Gene Ontology annotations
Description: Enables the transfer of metal ions from one side of a membrane to the other.
Identifier: GO:0046873
Parent terms: is a monoatomic cation transmembrane transporter activity
Child terms with annotated genes: potassium ion transmembrane transporter activity (3); calcium ion transmembrane transporter activity (1); magnesium ion transmembrane transporter activity (4); transition metal ion transmembrane transporter activity (7)
Aspect: molecular function
Evidence codes: IEA electronic annotation

Genes annotated directly: enables, IEA (13):
- CPAR2_806720 (uncharacterized protein)
- SMF12 (divalent metal ion transporter)
- ALR1 (Mg(2+) transporter)
- CPAR2_203490 (divalent metal ion transporter)
- ZRT2 (low-affinity Zn(2+) transporter)
- CPAR2_806710 (uncharacterized protein)
- CPAR2_503090 (Mn(2+) transporter)
- MNR2 (putative Mg(2+) transporter)
- CPAR2_101870 (magnesium transporter CorA family protein)
- SMF3 (putative divalent metal ion transporter)
- MRS2 (Mrs2p)
- ZRT1 (Zrt1p)
- CPAR2_212080 (Zn(2+) transporter)

Further genes annotated to more specific terms (10):
- FTR1
- CPAR2_805630 (FTR1 family protein)
- FLC2 (flavin adenine dinucleotide transporter)
- HAK1 (Hak1p)
- ENA2 (Na(+)-exporting P-type ATPase)
- CPAR2_209670 (uncharacterized protein)
- FTH1 (Fth1p)
- FTH2 (Fth2p)
- TRK1 (Trk1p)
- CPAR2_407780 (uncharacterized protein)
